# proteasome-mediated ubiquitin-dependent protein catabolic process (GO:0043161)

Organism: Drosophila melanogaster
Source: FlyEnrichr library GO Biological Process 2018
Set type: genes annotated to a Gene Ontology biological process

Genes (140):
Der-1, gzl, Usp5, CG4238, ntc, Edem2, Trim9, Rpn6, Hsc70-3, CG18467, CG5961, FipoQ, Rpn13, Smurf, CG11658, Ubc4, lmgA, CG9316, Rpt1, FBXO11, Clbn, fzr, Prosbeta2R1, CG2247, CG9003,
Ubc6, Rpt3, Fbxl4, sip3, Prosbeta2R2, Edem1, Prosbeta4R1, rdx, Prosalpha1, mi, Roc1a, dmpd, brat, Prosalpha4T2, CG8272, tn, CG5199, Uch-L5, Prosalpha2, CG42383, CG14891, Prosalpha4T1, Ube4A, Rpn1, Rpn2,
Rpn3, Kaz, Roc1b, Rpt4R, CG13766, CG9945, Rad23, CG40045, sina, Rpt6, CG7707, Fbxl7, CG15056, CG7656, Cdc27, Su(dx), Plap, gus, Prosalpha6T, Rpn5, eff, Rpn10, Rpn7, Ubr1, Prosalpha1R,
vih, CG1317, Cks30A, Sem1, Skp2, Rpn8, Prosalpha3, Ube4B, CG13085, Rpt4, CG7220, pall, Prosbeta4R2, CG12520, Der-2, Ltn1, ago, CG6923, Ppa, Pomp, Prosalpha6, CG8188, Roc2, CG6766, Prosalpha5,
Rpt2, pic, Prosalpha7, CG14937, Fbl6, CG5003, TER94, ebi, Rpn11, morgue, Ubr3, CG2126, Rpn12, Rpt5, CG13088, CG12402, CG2681, CG4911, CG7148, Rpt3R, p47, fsd, sinah, Rpn9, Kdm2,
Rca1, CG11275, fzy, Ubc87F, Prosalpha4, Sgt, shtd, Fbw5, Sou, jet, HERC2, CG32221, CG31633, SP555, Fsn
